Signaling events mediated by PRL
Homo sapiens, Harmonizome dataset PID Pathways

Link: http://public.ndexbio.org/#/network/bb67523a-6195-11e5-8ac5-06603eb7f303
Set type: pathway
Association: protein-pathway associations from curated pathways
Measurement: association by literature curation

Genes (23):
AGT, ATF5, BCAR1, CCNA2, CCNE1, CDK2, CDKN1A, EGR1, ITGA1, ITGB1, MAPK1, MAPK3, PTP4A1, PTP4A2, PTP4A3, RABGGTA, RABGGTB, RAC1, RHOA, RHOC, ROCK1, SRC, TUBA1B
